Set: diffuse glomerulonephritis
Species: Homo sapiens
Database: Harmonizome dataset DISEASES Text-mining Gene-Disease Association Evidence Scores
Set type: disease
Association: gene-disease associations from automated text-mining of biomedical literature
Measurement: association by text-mining

Genes (13):
- GATM (glycine amidinotransferase)
- SORD (sorbitol dehydrogenase)
- CENPV (centromere protein V)
- MDH2 (malate dehydrogenase 2)
- MDH1 (malate dehydrogenase 1)
- CFP (complement factor properdin)
- LYZ (lysozyme)
- THY1 (Thy-1 cell surface antigen)
- CD79A (CD79a molecule)
- FASLG (Fas ligand)
- NPPA (natriuretic peptide A)
- B2M (beta-2-microglobulin)
- ALB (albumin)
